# UGUGGGC

Organism: Homo sapiens
Source: miEAA, miRBase Seed family mature

microRNAs (3):
hsa-miR-4322, hsa-miR-4265, hsa-miR-4296
